# Cytotoxic T cell, Blood vessel

Organism: Homo sapiens
Source: CellMarker 2.0
Tissue: Blood vessel
Condition: normal

Marker genes (2):
- CD3: experiment (PMID 35257272)
- CD8A (CD8 subunit alpha): reported as CD8; experiment (PMID 35257272)

Cell Ontology: CL:0000910
Papers: Progressive Depletion of B and T Lymphocytes in Patients with Ataxia Telangiectasia: Results of the Italian Primary Immunodeficiency Network. Journal of clinical immunology 2022 (PMID 35257272)
